GO term: 3'-flap endonuclease activity
Species: Rattus norvegicus
Database: Gene Ontology annotations
Description: Catalysis of the cleavage of a 3' flap structure in DNA, but not other DNA structures; processes the 3' ends of Okazaki fragments in lagging strand DNA synthesis.
Identifier: GO:0048257
Synonyms: 3' flap endonuclease activity
Parent terms: is a DNA endonuclease activity, producing 3'-phosphomonoesters; is a flap endonuclease activity
Aspect: molecular function
Evidence codes: IEA electronic annotation; ISO sequence orthology

Genes annotated directly (1):
- Mus81 (MUS81 structure-specific endonuclease subunit): enables, IEA; ISO
